C17orf85
Homo sapiens, miEAA, NPInter mature

microRNAs (67):
hsa-miR-1184, hsa-miR-1206, hsa-miR-1228-3p, hsa-miR-1245a, hsa-miR-1246, hsa-miR-1290, hsa-miR-1298-5p, hsa-miR-1301-3p, hsa-miR-1305, hsa-miR-130b-3p, hsa-miR-15b-3p, hsa-miR-181a-2-3p, hsa-miR-181a-3p, hsa-miR-181b-5p, hsa-miR-181c-3p, hsa-miR-181d-5p, hsa-miR-186-3p, hsa-miR-188-3p, hsa-miR-191-3p, hsa-miR-194-5p, hsa-miR-302a-3p, hsa-miR-302b-3p, hsa-miR-302c-3p, hsa-miR-302d-3p, hsa-miR-3065-3p,
hsa-miR-3120-3p, hsa-miR-3134, hsa-miR-3151-5p, hsa-miR-3163, hsa-miR-32-3p, hsa-miR-324-3p, hsa-miR-33a-3p, hsa-miR-340-3p, hsa-miR-410-3p, hsa-miR-4262, hsa-miR-4271, hsa-miR-4282, hsa-miR-4307, hsa-miR-432-3p, hsa-miR-4330, hsa-miR-491-3p, hsa-miR-500a-3p, hsa-miR-505-3p, hsa-miR-513a-3p, hsa-miR-518d-3p, hsa-miR-518e-3p, hsa-miR-518f-3p, hsa-miR-519a-3p, hsa-miR-519b-3p, hsa-miR-519c-3p,
hsa-miR-520c-3p, hsa-miR-522-3p, hsa-miR-523-3p, hsa-miR-526a-5p, hsa-miR-548c-3p, hsa-miR-548g-3p, hsa-miR-548q, hsa-miR-548x-3p, hsa-miR-551a, hsa-miR-551b-3p, hsa-miR-568, hsa-miR-607, hsa-miR-617, hsa-miR-637, hsa-miR-664a-3p, hsa-miR-7-2-3p, hsa-miR-96-3p
